# impaired pain sensation

Organism: Homo sapiens
Source: Harmonizome dataset HPO Gene-Disease Associations
Set type: phenotype
Association: gene-phenotype associations by mapping disease genes to disease phenotypes
Measurement: association by data aggregation

Reduced ability to perceive painful stimuli. (Human Phenotype Ontology, HP_0007328)

Genes (25):
- ABCA1 (ATP binding cassette subfamily A member 1)
- AIFM1 (apoptosis inducing factor mitochondria associated 1)
- CCT5 (chaperonin containing TCP1 subunit 5)
- ELP1 (elongator acetyltransferase complex subunit 1)
- FBN1 (fibrillin 1)
- FLII (FLII actin remodeling protein)
- GJB1 (gap junction protein beta 1)
- H19 (H19 imprinted maternally expressed transcript)
- HDAC4 (histone deacetylase 4)
- IGF2 (insulin like growth factor 2)
- KCNQ1OT1 (KCNQ1 opposite strand/antisense transcript 1)
- LIFR (LIF receptor subunit alpha)
- MFN2 (mitofusin 2)
- MPV17 (mitochondrial inner membrane protein MPV17)
- NDN (necdin, MAGE family member)
- NGF (nerve growth factor)
- NTRK1 (neurotrophic receptor tyrosine kinase 1)
- OPA1 (OPA1 mitochondrial dynamin like GTPase)
- PRPS1 (phosphoribosyl pyrophosphate synthetase 1)
- RAI1 (retinoic acid induced 1)
- SCN11A (sodium voltage-gated channel alpha subunit 11)
- SCN9A (sodium voltage-gated channel alpha subunit 9)
- SHANK3 (SH3 and multiple ankyrin repeat domains 3)
- SNRPN (small nuclear ribonucleoprotein polypeptide N)
- WFS1 (wolframin ER transmembrane glycoprotein)

Link: http://compbio.charite.de/hpoweb/showterm?id=HP:0007328
